Organism: Mus musculus
Source: Enrichr library MGI Mammalian Phenotype Level 4 2024
Set type: genes associated with a phenotype
Resource: http://www.informatics.jax.org/

Genes (19):
- Actn4 (actinin alpha 4)
- Angptl4 (angiopoietin-like 4)
- Aplnr (apelin receptor)
- Commd9 (COMM domain containing 9)
- Dll4 (delta like canonical Notch ligand 4)
- Dnaaf3 (dynein, axonemal assembly factor 3)
- Erg (ETS transcription factor)
- Flvcr2 (feline leukemia virus subgroup C cellular receptor 2)
- Hoxa3 (homeobox A3)
- Lefty1 (left right determination factor 1)
- Mycn (Mycn proto-oncogene, bHLH transcription factor)
- Nf1 (neurofibromin 1)
- Nr2f2 (nuclear receptor subfamily 2, group F, member 2)
- Osr1 (odd-skipped related transcription factor 1)
- Pitx2 (paired-like homeodomain transcription factor 2)
- Shc1 (src homology 2 domain-containing transforming protein C1)
- Tal1 (T cell acute lymphocytic leukemia 1)
- Tbx18 (T-box18)
- Ube4b (ubiquitination factor E4B)

Gene list: Abnormal Vein Morphology MP:0002725
